Organism: Homo sapiens
Source: GeneSigDB
Tissue: Breast
Study organism: Human
Platform: affy_U133A
Source paper: PMID 15987422, Table21

Genes (12):
- TFPI2 (tissue factor pathway inhibitor 2)
- MYL6 (myosin light chain 6)
- PLOD2 (procollagen-lysine,2-oxoglutarate 5-dioxygenase 2)
- CXCL12 (C-X-C motif chemokine ligand 12)
- TGFB1 (transforming growth factor beta 1)
- CLIC4 (CLIC family member 4)
- TPM2 (tropomyosin 2)
- PLAUR (plasminogen activator, urokinase receptor)
- LOXL2 (lysyl oxidase like 2)
- TAGLN (transgelin)
- SMAD3 (SMAD family member 3)
- LTBP2 (latent transforming growth factor beta binding protein 2)

Signature: Breast_Samoszuk05_13genes_MyofibroblastGenes
Table 2. Myofibroblast-related genes that are differentially upregulated in fibroblasts activated by serum compared with serum-starved fibroblasts TGF, transforming growth factor
